GO term: positive regulation of cell volume
Species: Homo sapiens
Database: Gene Ontology annotations
Description: Any process that increases cell volume.
Identifier: GO:0045795
Parent terms: is a cell volume homeostasis
Aspect: biological process
Evidence codes: IEA electronic annotation

Genes annotated directly (1):
- SLC12A2 (solute carrier family 12 member 2): involved in, IEA
